Virus entry into host cell
Homo sapiens, Human Protein Atlas

Genes (3):
- DYNLT1 (dynein light chain Tctex-type 1)
- KPNA3 (karyopherin subunit alpha 3)
- NUP153 (nucleoporin 153)
